klinefelter's syndrome
Homo sapiens, Harmonizome dataset DISEASES Text-mining Gene-Disease Association Evidence Scores

No OMIM mapping, confirmed by DO. [LS]. (Human Disease Ontology, DOID_1921)

Set type: disease
Association: gene-disease associations from automated text-mining of biomedical literature
Measurement: association by text-mining

Genes (122):
GNRH1 KISS1R GNRHR NR0B1 ANOS1 PROKR2 TAC3 KISS1 PROK2 TACR3 FGFR1 CHD7 FGF8 NR5A1 NSMF POLR3A POLR3B HS6ST1 PROP1 SHBG PRL GDF6 TRH GK FLRT3
AMH POMC IHH IGF1 LEP AR SRY INSL3 IL17RD FGF17 TASL LEPR LHB SPRY4 EBF2 CDY2A HESX1 FSHR RBM28 STAR LHX3 INS P2RY12 GHRH SEM1
KRTAP9-3 OTUD4 RNF216 CDY1B OTUD4P1 PCSK1 GTPBP6 SEMA7A IL1RAPL1 RXFP2 SEMA3A DUSP6 XG PLXNC1 SOX2 FSHB DAZ1 DAZL TBX19 LIN28B DAZ2 AIMP1 AMELY TMOD3 FTL
FTH1 DDX4 AMELX VAX1 PDE5A INTU FGFR2 EMX1 CDY1 FGF1 GPR35 GHRL FGF14 DDX3X UTF1 OTX2 IL3RA BGLAP HSD3B1 PDYN SYCP3 HJV IKBKG EFNA3 CRH
TECR FEZF1 POU2F1 MIR98 AGO2 SIM1 GALP ARRB1 KLRG1 LIN9 CFTR PROK1 SLC29A3 FGF20 INHA IGFBP3 EPHA5 MC4R HAND2 TFR2 GATA2 KDM5C
